# choline kinase activity

Organism: Macaca mulatta
Source: Gene Ontology annotations
Aspect: molecular function
Evidence codes: IBA biological aspect of ancestor; IEA electronic annotation

Catalysis of the reaction: ATP + choline = ADP + choline phosphate + 2 H+.

Genes annotated directly (2):
- CHKB (choline kinase beta): enables, IBA; IEA
- CHKA (choline kinase alpha): enables, IEA; IBA

Identifier: GO:0004103
Parent terms: is a kinase activity; is a phosphotransferase activity, alcohol group as acceptor
